Organism: Caenorhabditis elegans
Source: WormEnrichr library GO Biological Process GeneRIF Predicted zscore
Set type: genes predicted for the term from their co-expression with genes already linked to it

Genes (200):
ama-1, ani-1, apc-1, apc-17, apr-1, arid-1, aspm-1, athp-1, athp-2, atm-1, attf-3, B0511.12, bltp-2, bmk-1, brf-1, btf-1, C28A5.1, C32D5.10, C50B6.3, C50F2.2, capg-1, cbd-1, ccar-1, cdc-5L, cdt-2,
ced-9, chs-1, cip-2A, citk-1, citk-2, clk-2, cmtr-1, crml-1, cye-1, cyk-4, D1044.6, dcr-1, dna-2, dnsn-1, dog-1, dpy-28, duo-1, duo-3, ect-2, efl-1, emb-5, ergo-1, evl-14, F25G6.9, F26G1.1,
F33E11.3, F54B3.1, F54E12.2, fcd-2, gei-6, gex-3, glp-1, gon-4, gsox-1, hat-1, hcp-1, hcp-2, hcp-4, hcp-6, him-1, hira-1, hrde-1, hrpu-1, hsr-9, icp-1, imb-3, ints-1, ints-2, isw-1, K12D12.5,
kin-4, klp-19, lat-1, let-418, let-711, lex-1, lin-13, lin-36, lin-49, lin-5, math-33, mcd-1, mcm-10, mcm-2, mcm-3, mcm-4, mcm-7, mel-28, mes-4, met-2, mip-2, mre-11, msh-6, mtr-4, mut-7,
nasp-2, nefr-1, nmy-2, nop-1, nos-1, npp-10, npp-14, npp-15, npp-21, npp-3, npp-6, npp-7, npp-8, orc-1, orc-4, par-3, par-4, phf-10, pig-1, plk-1, pold-1, pole-1, polq-1, ppm-1.D, pqn-59,
prp-8, R119.1, rcor-1, rga-3, rgr-1, rha-1, rict-1, rif-1.1, rig-4, rmh-1, rod-1, rrf-3, rsa-2, rtel-1, sas-1, scc-1, scc-2, scc-3, sep-1, sftb-1, sin-3, sinh-1, smc-3, smc-4, smc-6,
smgl-2, smrd-1, snpc-4, snrp-200, spd-2, spd-5, spdl-1, spr-5, spt-16, spt-5, srgp-1, sumv-1, sur-2, swsn-7, T07C4.3, T16G12.6, T23H2.3, T24B8.7, T26A5.2, taf-6.2, tbcd-1, tbck-1, tim-1, tlk-1, tmem-131,
top-2, trcs-2, trr-1, uba-2, ubr-5, ulp-2, unc-40, unc-71, usp-48, W04A8.6, wago-1, wdr-5.3, wee-1.3, wrn-1, xpo-1, Y119C1A.1, Y48G1C.8, Y53F4B.9, Y77E11A.7, ythc-2, zen-4, ZK688.5, ztf-20, zyg-12, zyg-9

Gene list: meiotic sister chromatid segregation (GO:0045144)
